# Gm20319

Organism: Mus musculus
Source: miEAA, NPInter precursor

microRNAs (4):
mmu-mir-132, mmu-mir-145a, mmu-mir-212, mmu-mir-374b
